Organism: Homo sapiens
Source: Harmonizome dataset HMDB Metabolites of Enzymes
Set type: metabolite
Association: protein-metabolite associations by manual literature curation
Measurement: association by literature curation

Genes (34):
- APOA1 (apolipoprotein A1)
- APOA4 (apolipoprotein A4)
- APOA5 (apolipoprotein A5)
- APOB (apolipoprotein B)
- APOC3 (apolipoprotein C3)
- APOE (apolipoprotein E)
- CD36 (CD36 molecule (CD36 blood group))
- CEL (carboxyl ester lipase)
- CES1 (carboxylesterase 1)
- CETP (cholesteryl ester transfer protein)
- CPT1A (carnitine palmitoyltransferase 1A)
- CPT1B (carnitine palmitoyltransferase 1B)
- CPT2 (carnitine palmitoyltransferase 2)
- DGAT1 (diacylglycerol O-acyltransferase 1)
- DGAT2 (diacylglycerol O-acyltransferase 2)
- LIPA (lipase A, lysosomal acid type)
- LIPC (lipase C, hepatic type)
- LIPE (lipase E, hormone sensitive type)
- LIPF (lipase F, gastric type)
- LIPG (lipase G, endothelial type)
- LPL (lipoprotein lipase)
- MGLL (monoglyceride lipase)
- MOGAT1 (monoacylglycerol O-acyltransferase 1)
- MOGAT2 (monoacylglycerol O-acyltransferase 2)
- MOGAT3 (monoacylglycerol O-acyltransferase 3)
- MTTP (microsomal triglyceride transfer protein)
- P4HB (prolyl 4-hydroxylase subunit beta)
- PLB1 (phospholipase B1)
- PNLIP (pancreatic lipase)
- PNLIPRP1 (pancreatic lipase related protein 1)
- PNLIPRP2 (pancreatic lipase related protein 2 (gene/pseudogene))
- PNPLA3 (patatin like domain 3, 1-acylglycerol-3-phosphate O-acyltransferase)
- PNPLA4 (patatin like domain 4, phospholipase and triacylglycerol lipase)
- SLC27A1 (solute carrier family 27 member 1)

Set: TG(22:0/22:6(4Z,7Z,10Z,13Z,16Z,19Z)/20:5(5Z,8Z,11Z,14Z,17Z))
Link: http://www.hmdb.ca/metabolites/HMDB46977
